Pathway: TNF
Species: Homo sapiens
Database: INOH, ConsensusPathDB

Genes (67):
- PSMD2 (proteasome 26S subunit ubiquitin receptor, non-ATPase 2)
- PSMD13 (proteasome 26S subunit, non-ATPase 13)
- PSMB5 (proteasome 20S subunit beta 5)
- PSMD7 (proteasome 26S subunit, non-ATPase 7)
- PSMD10 (proteasome 26S subunit, non-ATPase 10)
- MAPK9 (mitogen-activated protein kinase 9)
- CYCS (cytochrome c, somatic)
- BAX (BCL2 associated X, apoptosis regulator)
- PSMA3 (proteasome 20S subunit alpha 3)
- JUN (Jun proto-oncogene, AP-1 transcription factor subunit)
- PSMC2 (proteasome 26S subunit, ATPase 2)
- CFLAR (CASP8 and FADD like apoptosis regulator)
- APAF1 (apoptotic peptidase activating factor 1)
- PSMA1 (proteasome 20S subunit alpha 1)
- MAP2K4 (mitogen-activated protein kinase kinase 4)
- PSMA6 (proteasome 20S subunit alpha 6)
- PSMB4 (proteasome 20S subunit beta 4)
- PSMB8 (proteasome 20S subunit beta 8)
- CASP9 (caspase 9)
- NFKBIA (NFKB inhibitor alpha)
- NFKBIB (NFKB inhibitor beta)
- TRADD (TNFRSF1A associated via death domain)
- PSMD1 (proteasome 26S subunit, non-ATPase 1)
- PSMD9 (proteasome 26S subunit, non-ATPase 9)
- PSMC1 (proteasome 26S subunit, ATPase 1)
- MAPK8 (mitogen-activated protein kinase 8)
- PSMC4 (proteasome 26S subunit, ATPase 4)
- PSMC5 (proteasome 26S subunit, ATPase 5)
- MAPK10 (mitogen-activated protein kinase 10)
- TRAF2 (TNF receptor associated factor 2)
- PSMB10 (proteasome 20S subunit beta 10)
- NFKB1 (nuclear factor kappa B subunit 1)
- CHUK (component of inhibitor of nuclear factor kappa B kinase complex)
- PSMA2 (proteasome 20S subunit alpha 2)
- PSMD3 (proteasome 26S subunit, non-ATPase 3)
- PSMA4 (proteasome 20S subunit alpha 4)
- PSMB2 (proteasome 20S subunit beta 2)
- CASP8 (caspase 8)
- CASP3 (caspase 3)
- FADD (Fas associated via death domain)
- ITCH (itchy E3 ubiquitin protein ligase)
- RIPK3 (receptor interacting serine/threonine kinase 3)
- PSMD6 (proteasome 26S subunit, non-ATPase 6)
- NFKBIE (NFKB inhibitor epsilon)
- PSMB6 (proteasome 20S subunit beta 6)
- TNF (tumor necrosis factor)
- PSMD12 (proteasome 26S subunit, non-ATPase 12)
- PSMC3 (proteasome 26S subunit, ATPase 3)
- PSMD4 (proteasome 26S subunit ubiquitin receptor, non-ATPase 4)
- RIPK2 (receptor interacting serine/threonine kinase 2)
- PSMB3 (proteasome 20S subunit beta 3)
- PSMB7 (proteasome 20S subunit beta 7)
- RIPK1 (receptor interacting serine/threonine kinase 1)
- PSMA7 (proteasome 20S subunit alpha 7)
- PSMB1 (proteasome 20S subunit beta 1)
- RELA (RELA proto-oncogene, NF-kB subunit)
- MAP3K5 (mitogen-activated protein kinase kinase kinase 5)
- MAP2K7 (mitogen-activated protein kinase kinase 7)
- PSMD5 (proteasome 26S subunit, non-ATPase 5)
- IKBKG (inhibitor of nuclear factor kappa B kinase regulatory subunit gamma)
- PSMA5 (proteasome 20S subunit alpha 5)
- PSMD11 (proteasome 26S subunit, non-ATPase 11)
- PSMD8 (proteasome 26S subunit, non-ATPase 8)
- TNFRSF1A (TNF receptor superfamily member 1A)
- IKBKB (inhibitor of nuclear factor kappa B kinase subunit beta)
- PSMB9 (proteasome 20S subunit beta 9)
- BID (BH3 interacting domain death agonist)
